# cranioectodermal dysplasia

Organism: Saccharomyces cerevisiae S288C
Source: Alliance of Genome Resources disease annotations
Evidence codes: IEA electronic annotation; ISS sequence or structural similarity

A syndrome that is characterized by characterized by sagittal craniosynostosis and facial, ectodermal, and skeletal anomalies.

Associated genes (2):
- IME2 (protein kinase IME2): implicated via orthology, IEA based on CILK1 (Hsa)
- SEC12 (Sar family guanine nucleotide exchange factor SEC12): implicated, ISS based on IFT122 (Hsa) PMID:28542158

Identifier: DOID:0050577
Synonyms: Levin syndrome; Sensenbrenner syndrome
Parent terms: is a autosomal recessive disease; is a ectodermal dysplasia; is a craniosynostosis
